Organism: Sus scrofa
Source: Gene Ontology annotations
Aspect: molecular function
Evidence codes: IEA electronic annotation; ISS sequence or structural similarity

Genes annotated directly (1):
- ENPEP: enables, IEA; ISS

GO term: glutamyl aminopeptidase activity
Catalysis of the release of a N-terminal glutamate (and to a lesser extent aspartate) from a peptide.
Identifier: GO:0004230
Parent terms: is a aminopeptidase activity
